ADD2
Homo sapiens, miEAA, miRTarBase mature

microRNAs (49):
- hsa-miR-369-3p
- hsa-miR-5692b
- hsa-miR-1277-5p
- hsa-miR-3685
- hsa-miR-374b-5p
- hsa-miR-1290
- hsa-miR-6130
- hsa-miR-4306
- hsa-miR-1249-5p
- hsa-miR-3163
- hsa-miR-4510
- hsa-miR-3150b-3p
- hsa-miR-6758-5p
- hsa-miR-6808-5p
- hsa-miR-107
- hsa-miR-650
- hsa-miR-223-5p
- hsa-miR-6127
- hsa-miR-6133
- hsa-miR-5692c
- hsa-miR-190a-3p
- hsa-miR-940
- hsa-miR-5009-3p
- hsa-miR-4644
- hsa-miR-6797-5p
- hsa-miR-765
- hsa-miR-4517
- hsa-miR-5583-3p
- hsa-miR-6893-5p
- hsa-miR-511-3p
- hsa-miR-4779
- hsa-miR-4784
- hsa-miR-5011-5p
- hsa-miR-374a-5p
- hsa-miR-4722-5p
- hsa-miR-1827
- hsa-miR-3192-3p
- hsa-miR-7106-5p
- hsa-miR-384
- hsa-miR-6856-5p
- hsa-miR-6129
- hsa-miR-6825-5p
- hsa-miR-4695-5p
- hsa-miR-3612
- hsa-miR-185-5p
- hsa-miR-4762-3p
- hsa-miR-3151-3p
- hsa-miR-410-3p
- hsa-miR-1301-3p
